Organism: Gallus gallus
Source: Gene Ontology annotations
Aspect: biological process
Evidence codes: IBA biological aspect of ancestor; IEA electronic annotation

Genes annotated directly (4):
- SLC19A1 (solute carrier family 19 member 1): involved in, IEA
- LOC107056693 (uncharacterized LOC107056693): involved in, IBA
- LRRC8A (leucine rich repeat containing 8 VRAC subunit A): involved in, IBA; IEA
- SHOC2 (SHOC2, leucine rich repeat scaffold protein): involved in, IBA

GO term: cyclic-GMP-AMP transmembrane import across plasma membrane
The directed movement of cyclic-GMP-AMP from outside of a cell, across the plasma membrane and into the cytosol.
Identifier: GO:0140361
Parent terms: is a purine ribonucleotide transport; is a adenine nucleotide transport; is a cyclic nucleotide transport; is a import across plasma membrane; is a guanine nucleotide transmembrane transport
